Organism: Homo sapiens
Source: CellMarker 2.0
Tissue: Ectoderm
Condition: normal

Marker genes (4):
- COL1A1 (collagen type I alpha 1 chain): experiment (PMID 33485387)
- CDH2 (cadherin 2): experiment (PMID 33485387)
- FBN1 (fibrillin 1): experiment (PMID 33485387)
- COL1A2 (collagen type I alpha 2 chain): experiment (PMID 33485387)

Cell type: Mesenchymal cell, Ectoderm
Cell Ontology: CL:0008019
Papers: Time-course single-cell RNA sequencing reveals transcriptional dynamics and heterogeneity of limbal stem cells derived from human pluripotent stem cells. Cell & bioscience 2021 (PMID 33485387)
